microRNA set: protein repair (GO:0030091)
Species: Homo sapiens
Database: miEAA, GO Annotations indirect mature

microRNAs (118):
- hsa-miR-106b-3p
- hsa-miR-1193
- hsa-miR-122-5p
- hsa-miR-124-3p
- hsa-miR-1273h-5p
- hsa-miR-1283
- hsa-miR-1303
- hsa-miR-1304-3p
- hsa-miR-143-5p
- hsa-miR-149-5p
- hsa-miR-150-5p
- hsa-miR-15a-5p
- hsa-miR-15b-5p
- hsa-miR-16-5p
- hsa-miR-192-5p
- hsa-miR-193b-5p
- hsa-miR-195-5p
- hsa-miR-197-3p
- hsa-miR-1976
- hsa-miR-216a-5p
- hsa-miR-216b-5p
- hsa-miR-219a-5p
- hsa-miR-2392
- hsa-miR-296-3p
- hsa-miR-302a-3p
- hsa-miR-302b-3p
- hsa-miR-302c-3p
- hsa-miR-302d-3p
- hsa-miR-302e
- hsa-miR-30b-3p
- hsa-miR-30c-1-3p
- hsa-miR-30c-2-3p
- hsa-miR-3122
- hsa-miR-3135a
- hsa-miR-3135b
- hsa-miR-3145-5p
- hsa-miR-3187-3p
- hsa-miR-330-3p
- hsa-miR-3652
- hsa-miR-3665
- hsa-miR-3689a-3p
- hsa-miR-3689b-3p
- hsa-miR-3689c
- hsa-miR-372-3p
- hsa-miR-373-3p
- hsa-miR-383-3p
- hsa-miR-3913-5p
- hsa-miR-3922-5p
- hsa-miR-3934-5p
- hsa-miR-4279
- hsa-miR-4430
- hsa-miR-4435
- hsa-miR-4445-5p
- hsa-miR-4477b
- hsa-miR-450a-1-3p
- hsa-miR-4662a-5p
- hsa-miR-4676-5p
- hsa-miR-4716-5p
- hsa-miR-4722-3p
- hsa-miR-4731-5p
- hsa-miR-4755-3p
- hsa-miR-4757-5p
- hsa-miR-4782-3p
- hsa-miR-495-3p
- hsa-miR-498-5p
- hsa-miR-504-3p
- hsa-miR-508-3p
- hsa-miR-512-3p
- hsa-miR-520a-3p
- hsa-miR-520b-3p
- hsa-miR-520c-3p
- hsa-miR-520d-3p
- hsa-miR-520e-3p
- hsa-miR-548ag
- hsa-miR-548ai
- hsa-miR-548ba
- hsa-miR-548s
- hsa-miR-5571-5p
- hsa-miR-5589-5p
- hsa-miR-561-5p
- hsa-miR-562
- hsa-miR-5688
- hsa-miR-5697
- hsa-miR-5698
- hsa-miR-570-5p
- hsa-miR-575
- hsa-miR-588
- hsa-miR-627-5p
- hsa-miR-646
- hsa-miR-6499-3p
- hsa-miR-6511b-5p
- hsa-miR-6513-5p
- hsa-miR-657
- hsa-miR-6727-3p
- hsa-miR-6736-3p
- hsa-miR-6744-3p
- hsa-miR-6747-3p
- hsa-miR-6766-3p
- hsa-miR-6778-3p
- hsa-miR-6779-5p
- hsa-miR-6780a-5p
- hsa-miR-6787-3p
- hsa-miR-6788-5p
- hsa-miR-6793-3p
- hsa-miR-6811-5p
- hsa-miR-6814-5p
- hsa-miR-6832-5p
- hsa-miR-6843-3p
- hsa-miR-6848-3p
- hsa-miR-6858-3p
- hsa-miR-6878-3p
- hsa-miR-7-1-3p
- hsa-miR-7-2-3p
- hsa-miR-7856-5p
- hsa-miR-8081
- hsa-miR-877-3p
- hsa-miR-887-5p
- hsa-miR-937-5p
